Transcription factor: BCL6B (BCL6B transcription repressor)
Species: Homo sapiens
Database: UniBind robust binding sites
Method: ChIP-seq peaks with a well-placed motif match, within 1000 bases of a transcription start site; from most of the collection's experiments

Genes with a site, most supported first (182):
TNFRSF9, SYDE2, CTSS, ADAR, MDM4, CTSBP1, RN7SKP195, MIR4293, ANK3, AL592430.2, CPEB3, MARCHF5, ENSG00000237885, PIK3AP1, MIR139, PGM2L1, AP001085.1, MIR548AL, RNF169, CCND2, ENSG00000285901, SMIM10L1, AC134349.1, PRICKLE1, ADAMTS20,
SLC38A4-AS1, AC008083.2, TMBIM6, HELB, LGR5, SOCS2, SOCS2-AS1, ENSG00000257221, SDSL, MPHOSPH8, PAN3, USPL1, HMGB1, ENSG00000256221, NPAS3, ENSG00000271484, STON2, ITPK1, SLC30A4, ENSG00000179362, AC025271.4, LOC100289091, ICE2, RORA-AS1, ENSG00000259440,
HCN4, UBE2I, AC120498.9, TRAP1, SMIM22, ARMC5, AC026471.1, LONP2, SLC7A6, CYB5B, WWP2, CMTR2, LOC102723786, MARVELD3, FA2H, TMEM170A, ENSG00000261717, ENSG00000289423, CRK, ALOX12P2, AC005304.1, SNHG29, ENSG00000277108, SNORD49A, KSR1,
AC061975.8, AC004223.4, AP2B1, AC006449.1, KRT27, NKIRAS2, DNAJC7, AP001178.3, TMX3, MCOLN1, PCAT19, ENSG00000289950, C19orf81, KIR2DL3, ID2-AS1, RNA5SP84, SRBD1, RNU2-39P, LOC105373496, AFF3, AC092667.1, UXS1, AC017002.6, AC096589.1, FASTKD1,
PPIG, CDH4-AS1, ENSG00000286155, ENSG00000286146, USP25, CECR2, ZNF74, CABIN1, AP000355.1, ZNRF3-AS1, APOL6, PHF21B, ENSG00000235159, ENSG00000289044, AL008636.1, BX539320.1, GHRLOS, ENSG00000276678, CISH, MAPKAPK3, TMF1, ROBO2, BCL6, ENSG00000289331, ENSG00000290021,
CLOCK, ENSG00000272969, RASSF6, HERC5, SYNPO2, RN7SL446P, RETREG1, AC022113.1, ENSG00000248693, TARS1, ENSG00000249572, LOC124900957, PAIP1, ENSG00000280159, ESM1, IPO11, Y_RNA, LINC02230, IL12B, DSP, DSP-AS1, ENSG00000145979, ENSG00000289257, ENSG00000219314, LOC105374971,
RPL36P10, PRDM1, IFNGR1, ARID1B, AHR, HOTAIRM1, ENSG00000274396, ENSG00000274864, ENSG00000276771, ENSG00000277694, CREB5, GTF2I, AC005009.1, ENSG00000273407, SYPL1, ENSG00000270966, SH2D4A, PIWIL2, ENSG00000254064, EGR3, PPP2R2A, GNE, UBQLN1, UBQLN1-AS1, NAA35,
PTCH1, NANS, RNU6-1039P, TNC, GPM6B, GPC3-AS1, FHL1
